Organism: Danio rerio
Source: Gene Ontology annotations
Aspect: molecular function
Evidence codes: IBA biological aspect of ancestor; IEA electronic annotation

Genes annotated directly (1):
- mtrr (5-methyltetrahydrofolate-homocysteine methyltransferase reductase): enables, IEA; IBA

GO term: [methionine synthase] reductase (NADPH) activity
Catalysis of the reaction: [methionine synthase]-cob(II)alamin + NADPH + H+ + S-adenosyl methionine = [methionine synthase]-methylcob(I)alamin + S-adenosylhomocysteine + NADP+.
Identifier: GO:0030586
Synonyms: [methionine synthase]-cobalamin methyltransferase (cob(II)alamin reducing) activity
Parent terms: is a oxidoreductase activity, acting on metal ions, NAD or NADP as acceptor
